Organism: Homo sapiens
Source: Harmonizome dataset GeneRIF Biological Term Annotations
Set type: biological term
Association: gene-biological term associations from literature-supported statements describing functions of genes
Measurement: association by literature curation

Genes (7):
- ADIPOQ (adiponectin, C1Q and collagen domain containing)
- IDE (insulin degrading enzyme)
- APOE (apolipoprotein E)
- FABP2 (fatty acid binding protein 2)
- CST3 (cystatin C)
- GHRL (ghrelin and obestatin prepropeptide)
- SNCA (synuclein alpha)

Gene set: elders
